Organism: Homo sapiens
Source: Harmonizome dataset PFOCR Pathway Figure Associations 2024
Set type: pathway
Association: protein-pathway associations extracted from figures in published literature
Measurement: association by literature curation

Genes (11):
CAMK2D, NUMB, LNX1, LNX2, HDAC4, CAMK4, NUMBL, ZFHX3, CAMK1, CSMD1, FGF10

Gene set: PMC2607021__F4
Genome-Wide Association Study Identifies Novel and Functionally Related Susceptibility Loci for Kawasaki Disease (Pathway Figure Optical Character Recognition, )
Study: PMC2607021
Link: https://pfocr.wikipathways.org/figures/PMC2607021__F4.html
